PMC10359548-thorax-2022-219651supp001.pdf-1-Up
Homo sapiens, Enrichr library Rummagene signatures

Study: PMC10359548
Set type: gene sets mined from supplementary tables of open-access papers
Resource: https://rummagene.com/

Labelled up (23):
TNF CCL3L3 PRUNE2 PLEKHG2 FOLR3 ZNF768 RSAD2 FOLR2 HLA-DRB3 HLA-DRB4 GPATCH3 SASS6 CCL3L1 CCL18 TSPOAP1 BATF2 MLLT11 IER3 TNFAIP3 HES6 CCL3 HLA-DRB1 HLA-DRB5
